# chromosome organization

Organism: Danio rerio
Source: FishEnrichr library Phenotype GeneRIF Predicted zscore
Set type: genes predicted for the term from their co-expression with genes already linked to it

Genes (54):
- actn3a (actinin alpha 3a)
- atp1a2a (ATPase Na+/K+ transporting subunit alpha 2a)
- cav3 (caveolin 3)
- cc2d2a (coiled-coil and C2 domain containing 2A)
- chd7 (chromodomain helicase DNA binding protein 7)
- chrnd (cholinergic receptor nicotinic delta subunit)
- col4a6 (collagen, type IV, alpha 6)
- ctbp1 (C-terminal binding protein 1)
- ctcf (CCCTC-binding factor (zinc finger protein))
- ctnnb1 (catenin beta 1)
- ctnnb2 (catenin, beta 2)
- dag1 (dystroglycan 1)
- dcaf7 (ddb1 and cul4 associated factor 7)
- dld (deltaD)
- dtnba (dystrobrevin, beta a)
- duox (dual oxidase)
- dyrk1b (dual specificity tyrosine phosphorylation regulated kinase 1B)
- eomesa (eomesodermin homolog a)
- ewsr1a (EWS RNA binding protein 1a)
- frem3 (Fras1 related extracellular matrix 3)
- gas7a (growth arrest specific 7a)
- gja2 (gap junction protein, alpha 2)
- gli1 (GLI family zinc finger 1)
- gli2b (GLI family zinc finger 2b)
- hcfc1b (host cell factor C1b)
- hoxb1a (homeobox B1a)
- hsp90aa1.2 (heat shock protein 90 alpha family class A member 1, tandem duplicate 2)
- igf2bp1 (insulin like growth factor 2 mRNA binding protein 1)
- klf8 (KLF transcription factor 8)
- lama1 (laminin subunit alpha 1)
- mef2ca (myocyte enhancer factor 2ca)
- meis3 (myeloid ecotropic viral integration site 3)
- mib1 (MIB E3 ubiquitin protein ligase 1)
- mybpc2b (myosin binding protein Cb)
- myh10 (myosin, heavy chain 10, non-muscle)
- mylpfa (myosin light chain, phosphorylatable, fast skeletal muscle a)
- nes (nestin)
- ngs (notochord granular surface)
- nrarpb (NOTCH regulated ankyrin repeat protein b)
- pax3b (paired box 3b)
- pcdh1g18 (protocadherin 1 gamma 18)
- plcg1 (phospholipase C, gamma 1)
- ptch2 (patched 2)
- rad21a (RAD21 cohesin complex component a)
- rapsn (receptor-associated protein of the synapse, 43kD)
- rbm24b (RNA binding motif protein 24b)
- smad5 (SMAD family member 5)
- smarca4a (SWI/SNF related BAF chromatin remodeling complex subunit ATPase 4a)
- smyd1a (SET and MYND domain containing 1a)
- smyd1b (SET and MYND domain containing 1b)
- smyhc1 (slow myosin heavy chain 1)
- stac3 (SH3 and cysteine rich domain 3)
- tnnt3a (troponin T type 3a (skeletal, fast))
- vangl2 (VANGL planar cell polarity protein 2)
